Organism: Bos taurus
Source: Gene Ontology annotations
Aspect: biological process
Evidence codes: IEA electronic annotation

Genes annotated directly (2):
- ZC3H4 (zinc finger CCCH-type containing 4): involved in, IEA
- WDR82 (WD repeat domain 82): involved in, IEA

GO term: negative regulation of lncRNA transcription
Any process that decreases the frequency, rate or extent of the synthesis of a lncRNA.
Identifier: GO:0140744
Parent terms: is a negative regulation of DNA-templated transcription; is a regulation of lncRNA transcription
Regulates: negatively regulates lncRNA transcription
